microRNA: mmu-miR-23a-5p
Species: Mus musculus
Database: DIANA-TarBase v9

Targets supported by HITS-CLIP (1):
- Msmo1 (methylsterol monoxygenase 1)
